Organism: Macaca mulatta
Source: Gene Ontology annotations
Aspect: biological process
Evidence codes: IEA electronic annotation

Genes annotated directly (1):
- ZIC3 (Zic family member 3): involved in, IEA

GO term: axial mesoderm development
The process whose specific outcome is the progression of the axial mesoderm over time, from its formation to the mature structure. The axial mesoderm includes the prechordal mesoderm and the chordamesoderm. It gives rise to the prechordal plate and to the notochord.
Identifier: GO:0048318
Parent terms: is a mesoderm development
